Organism: Candida albicans SC5314
Source: Gene Ontology annotations
Aspect: cellular component
Evidence codes: IBA biological aspect of ancestor; IDA direct assay; IEA electronic annotation; ISS sequence or structural similarity

Genes annotated directly (12):
- NDH51 (Ndh51p): part of, ISS PMID:12081465
- NAD2 (NADH dehydrogenase subunit 2): part of, ISS PMID:15449175; IBA
- NUO3: part of, IDA PMID:31239372
- NAD5 (NADH dehydrogenase subunit 5): part of, ISS PMID:15449175; IBA
- NAD4 (NADH dehydrogenase subunit 4): part of, ISS PMID:15449175; IBA
- NUO4: part of, IDA PMID:31239372
- CAALFM_C100700WA (uncharacterized protein): part of, IEA; IBA
- NAD1 (NADH dehydrogenase subunit 1): part of, ISS PMID:15449175; IBA
- CAALFM_C208900WA (uncharacterized protein): part of, IEA
- NAD6 (NADH dehydrogenase subunit 6): part of, ISS PMID:15449175
- NAD4L (NADH dehydrogenase subunit 4L): part of, ISS PMID:15449175; IBA
- NAD3 (NADH dehydrogenase subunit 3): part of, ISS PMID:15449175; IBA

Genes annotated directly: part of, IBA (18):
- FESUR1 (Fesur1p)
- ALI1 (Ali1p)
- CAALFM_C602740WA (uncharacterized protein)
- CAALFM_C701160CA (uncharacterized protein)
- CAALFM_C302190CA (uncharacterized protein)
- NUO1 (Nuo1p)
- CAALFM_C108930CA (uncharacterized protein)
- CAALFM_C208650WA (uncharacterized protein)
- CAALFM_C108080CA (uncharacterized protein)
- CAALFM_CR01300WA (uncharacterized protein)
- CAALFM_C101010WA (uncharacterized protein)
- CAALFM_C109020WA (uncharacterized protein)
- CAALFM_C207550WA (uncharacterized protein)
- CAALFM_CR02620CA (uncharacterized protein)
- MCI4 (Mci4p)
- CAALFM_C303340CA (uncharacterized protein)
- CAALFM_C205760CA (uncharacterized protein)
- NUC2 (Nuc2p)

GO term: respiratory chain complex I
Respiratory chain complex I is an enzyme of the respiratory chain. It consists of several polypeptide chains and is L-shaped, with a horizontal arm lying in the membrane and a vertical arm that projects into the matrix. The electrons of NADH enter the chain at this complex.
Identifier: GO:0045271
Synonyms: NADH dehydrogenase (ubiquinone) complex; NADH dehydrogenase complex (ubiquinone); NADH-Q oxidoreductase complex
Parent terms: is a NADH dehydrogenase complex; is a respiratory chain complex; is a transmembrane transporter complex
